Organism: Saccharomyces cerevisiae
Source: YeastEnrichr library GO Biological Process 2018
Set type: genes annotated to a Gene Ontology biological process

Genes (37):
- AIM26 (Aim26p)
- ATG1 (serine/threonine protein kinase ATG1)
- ATG10 (E2-like conjugating enzyme)
- ATG11 (autophagy protein ATG11)
- ATG12 (Atg12p)
- ATG13 (serine/threonine protein kinase regulatory subunit ATG13)
- ATG16 (Atg16p)
- ATG17 (protein kinase regulatory subunit ATG17)
- ATG18 (phosphoinositide binding protein ATG18)
- ATG2 (Atg2p)
- ATG20 (Atg20p)
- ATG21 (Atg21p)
- ATG29 (Atg29p)
- ATG3 (Atg3p)
- ATG31 (Atg31p)
- ATG32 (mitophagy protein ATG32)
- ATG33 (Atg33p)
- ATG4 (cysteine protease ATG4)
- ATG41 (Atg41p)
- ATG5 (Atg5p)
- ATG7 (Atg7p)
- ATG8 (ubiquitin-like protein ATG8)
- ATG9 (autophagy protein ATG9)
- DCK1 (guanine nucleotide exchange factor DCK1)
- FIS1 (Fis1p)
- FUN14 (Fun14p)
- HSV2 (phosphatidylinositol-3,5-bisphosphate binding protein HSV2)
- LMO1 (Lmo1p)
- PTC6 (type 2C protein phosphatase PTC6)
- RTG3 (Rtg3p)
- SCM4 (Scm4p)
- SNX4 (Snx4p)
- STT4 (1-phosphatidylinositol 4-kinase STT4)
- UTH1 (SUN family protein UTH1)
- WHI2 (Whi2p)
- YIL165C (uncharacterized protein)
- YOR019W (uncharacterized protein)

Set: mitochondrion disassembly (GO:0061726)
